Gene set: 18318837-Table1
Species: Homo sapiens
Database: Harmonizome dataset GeneSigDB Published Gene Signatures
Study: PMID:18318837
Link: http://genesigdb.org/genesigdb/signaturedetail.jsp?signatureId=18318837-Table1
Set type: PubMedID
Association: gene-PubMedID associations by PubMedID of publication reporting gene signature
Measurement: association by data aggregation

Genes (79):
- C9 (complement C9)
- APOC2 (apolipoprotein C2)
- CYP7B1 (cytochrome P450 family 7 subfamily B member 1)
- APOD (apolipoprotein D)
- ABCA6 (ATP binding cassette subfamily A member 6)
- F9 (coagulation factor IX)
- CYP4F3 (cytochrome P450 family 4 subfamily F member 3)
- LRP1B (LDL receptor related protein 1B)
- CFH (complement factor H)
- CYP4F12 (cytochrome P450 family 4 subfamily F member 12)
- C3 (complement C3)
- F13B (coagulation factor XIII B chain)
- CFHR2 (complement factor H related 2)
- PLCH1 (phospholipase C eta 1)
- ABCA3 (ATP binding cassette subfamily A member 3)
- C8B (complement C8 beta chain)
- LAMA5 (laminin subunit alpha 5)
- COL4A6 (collagen type IV alpha 6 chain)
- APOA1 (apolipoprotein A1)
- C8A (complement C8 alpha chain)
- CFHR3 (complement factor H related 3)
- PLA2G12B (phospholipase A2 group XIIB)
- F12 (coagulation factor XII)
- CYP4F11 (cytochrome P450 family 4 subfamily F member 11)
- LRP2 (LDL receptor related protein 2)
- CFHR4 (complement factor H related 4)
- LPL (lipoprotein lipase)
- C1QA (complement C1q A chain)
- CYP21A2 (cytochrome P450 family 21 subfamily A member 2)
- C4BPB (complement component 4 binding protein beta)
- C6 (complement C6)
- PLA1A (phospholipase A1 member A)
- PLA2G7 (phospholipase A2 group VII)
- COL18A1 (collagen type XVIII alpha 1 chain)
- COL4A5 (collagen type IV alpha 5 chain)
- APOH (apolipoprotein H)
- ABCB11 (ATP binding cassette subfamily B member 11)
- CYP26A1 (cytochrome P450 family 26 subfamily A member 1)
- CYP19A1 (cytochrome P450 family 19 subfamily A member 1)
- CYP3A7 (cytochrome P450 family 3 subfamily A member 7)
- CYP2C8 (cytochrome P450 family 2 subfamily C member 8)
- APOA2 (apolipoprotein A2)
- C2 (complement C2)
- PLA2G2A (phospholipase A2 group IIA)
- APOB (apolipoprotein B)
- LIPC (lipase C, hepatic type)
- FABP1 (fatty acid binding protein 1)
- LAMC2 (laminin subunit gamma 2)
- FGB (fibrinogen beta chain)
- ABCC2 (ATP binding cassette subfamily C member 2)
- LIPH (lipase H)
- CFHR1 (complement factor H related 1)
- C5 (complement C5)
- ABCG5 (ATP binding cassette subfamily G member 5)
- CYP4B1 (cytochrome P450 family 4 subfamily B member 1)
- APOF (apolipoprotein F)
- CYP39A1 (cytochrome P450 family 39 subfamily A member 1)
- ABCB1 (ATP binding cassette subfamily B member 1)
- FGL1 (fibrinogen like 1)
- F2 (coagulation factor II, thrombin)
- F7 (coagulation factor VII)
- ABCA12 (ATP binding cassette subfamily A member 12)
- LAMA3 (laminin subunit alpha 3)
- CYP2A6 (cytochrome P450 family 2 subfamily A member 6)
- F10 (coagulation factor X)
- CYP2J2 (cytochrome P450 family 2 subfamily J member 2)
- ABCC11 (ATP binding cassette subfamily C member 11)
- FGG (fibrinogen gamma chain)
- CFHR5 (complement factor H related 5)
- F5 (coagulation factor V)
- F11 (coagulation factor XI)
- C4BPA (complement component 4 binding protein alpha)
- APOE (apolipoprotein E)
- APOC1 (apolipoprotein C1)
- CYP3A4 (cytochrome P450 family 3 subfamily A member 4)
- FGA (fibrinogen alpha chain)
- ABCB4 (ATP binding cassette subfamily B member 4)
- CYP8B1 (cytochrome P450 family 8 subfamily B member 1)
- C1QB (complement C1q B chain)
